Organism: Danio rerio
Source: Gene Ontology annotations
Aspect: biological process
Evidence codes: IBA biological aspect of ancestor; IDA direct assay; ISS sequence or structural similarity

Genes annotated directly (4):
- loxl2a (lysyl oxidase like 2a): involved in, ISS
- loxl2b (lysyl oxidase like 2b): involved in, ISS
- plekhg6 (pleckstrin homology and RhoGEF domain containing G6): involved in, IBA
- robo4 (roundabout, axon guidance receptor, homolog 4 (Drosophila)): acts upstream of or within, IDA PMID:16481322

Further genes annotated to more specific terms (15):
fn1a thsd7aa sphk1 ccbe1 arfgef2 sema3d srfa plekhg5b sirt1 acvrl1 cald1b plekhg5a amot efnb2a rab13

GO term: endothelial cell migration
The orderly movement of an endothelial cell into the extracellular matrix to form an endothelium.
Identifier: GO:0043542
Parent terms: is a cell migration
Child terms with annotated genes: endothelial cell chemotaxis (1); blood vessel endothelial cell migration (14)
